Disease: melanoma and neural system tumor syndrome
Species: Homo sapiens
Database: Alliance of Genome Resources disease annotations
Description: A syndrome characterized by predisposition to cutaneous melanoma and neural tumor (typically astrocytomas) development that has material basis in heterozygous mutation in the CDKN2A gene on chromosome 9p21.3.
Identifier: DOID:0111511
Synonyms: cutaneous malignant melanoma and cerebral astrocytoma; melanoma-astrocytoma syndrome
Parent terms: is a autosomal dominant disease; is a melanoma; is a syndrome; is a malignant astrocytoma
Evidence codes: IAGP association of genotype and phenotype

Associated genes (1):
- CDKN2A (cyclin dependent kinase inhibitor 2A): implicated, IAGP
